corpus striatum (part 5 of 6)
Mus musculus, Alliance of Genome Resources curated wild-type expression

Identifier: EMAPA:17549
Parent terms: part of telencephalon
Child terms with annotated genes: dorsal striatum (275); ventral striatum (97)
Aspect: anatomical structure

Genes expressed here, continued:
- Slc25a3: (TS22, RNA in situ) PMID:14681479
- Igf1r: (TS28, RT-PCR)
- Ppp6r2: (TS28, knock-in reporter) PMID:24194600
- Nr2e1: (TS21, RNA in situ) PMID:15618518; (TS22, RNA in situ) PMID:17953485; 1 more
- Vma22: (TS21, RNA in situ) PMID:16378758; (TS24, RT-PCR) PMID:16378758; 1 more
- Psat1: (TS22, RNA in situ) PMID:14681479
- Grb2 (growth factor receptor bound protein 2): (TS28, RT-PCR)
- Laptm4a: (TS28, RT-PCR)
- Cxxc4: (TS23, RNA in situ) PMID:21267068
- Apc: (TS28, RT-PCR); (TS23, RNA in situ) PMID:21267068
- Cadps2: (TS28, immunohistochemistry) PMID:16506193
- Neil3: (TS28, RT-PCR) PMID:19426544; (TS26, RT-PCR) PMID:19426544
- Pigk: (TS22, RNA in situ) PMID:14681479
- Gbx1: (TS28, knock-in reporter) PMID:24194600
- Carm1: (TS27, RNA in situ) PMID:16033648; (TS21, RNA in situ) PMID:16033648
- B3gnt2: (TS22, RNA in situ) PMID:14681479
- Extl3: (TS22, RNA in situ) PMID:14681479
- Celsr3: (TS27, RNA in situ) PMID:16487141; (TS25, RNA in situ) PMID:16487141; 2 more
- Ndufa10: (TS22, RNA in situ) PMID:14681479
- Ctdsp1: (TS28, knock-in reporter) PMID:24194600
- Guk1: (TS22, RNA in situ) PMID:14681479
- Vps26b: (TS21, RNA in situ) PMID:15618518; (TS27, RNA in situ) PMID:15618518
- Kcnh1: (TS28, RT-PCR)
- Gmps: (TS22, RNA in situ) PMID:14681479
- Nfatc4 (nuclear factor of activated T cells, cytoplasmic, calcineurin dependent 4): (TS21, RNA in situ) PMID:15618518
- Cep164: (TS27, knock-in reporter) PMID:31990917; (TS28, knock-in reporter) PMID:24194600; 1 more
- Pafah1b2: (TS22, RNA in situ) PMID:14681479; (TS28, RT-PCR); 1 more
- Snrpg: (TS27, RNA in situ) PMID:16033648; (TS21, RNA in situ) PMID:16033648
- Pgf: (TS22, immunohistochemistry) PMID:26646502
- Inhba (inhibin beta-A): (TS22, RNA in situ) PMID:34321999
- Gck: (TS28, RT-PCR)
- Arid3a: (TS28, knock-in reporter) PMID:24194600
- Rpusd2: (TS28, knock-in reporter) PMID:24194600
- Syt7: (TS22, RNA in situ) PMID:14681479
- Prkab2: (TS28, knock-in reporter) PMID:24194600
- Ppie: (TS21, RNA in situ) PMID:16033648
- Srsf9: (TS27, RNA in situ) PMID:16033648
- Pitx3: (TS28, knock-in reporter) PMID:24194600
- Paics (phosphoribosylaminoimidazole carboxylase, phosphoribosylaminoribosylaminoimidazole, succinocarboxamide synthetase): (TS22, RNA in situ) PMID:14681479
- Dbx1: (TS28, knock-in reporter)
- Abcg8: (TS28, knock-in reporter) PMID:24194600
- Cd4 (CD4 antigen): (TS28, RT-PCR)
- Eno1: (TS22, RNA in situ) PMID:14681479
- Tra2a: (TS21, RNA in situ) PMID:16033648
- Acot7: (TS22, RNA in situ) PMID:14681479
- Vps26c: (TS22, RNA in situ) PMID:14681479
- Spcs2: (TS22, RNA in situ) PMID:14681479
- Acadm: (TS22, RNA in situ) PMID:14681479
- Gdf11: (TS24, RNA in situ) PMID:10072786; (TS28, knock-in reporter) PMID:24194600; 1 more
- Cdkn2c: (TS22, RNA in situ) PMID:14681479
- Ppil4: (TS21, RNA in situ) PMID:16033648; (TS27, RNA in situ) PMID:16033648
- Socs2: (TS20, RNA in situ) PMID:10867663; (TS22, RNA in situ) PMID:10867663; 1 more
- Apba2 (amyloid beta precursor protein binding family A member 2): (TS22, RNA in situ) PMID:14681479
- Sst: (TS28, RT-PCR); (TS22, RNA in situ) PMID:17953485; 1 more
- Gnb1 (guanine nucleotide binding protein (G protein), beta 1): (TS28, RT-PCR)
- Fabp3: (TS28, RT-PCR); (TS22, RNA in situ) PMID:14681479
- Rbm12b1: (TS21, RNA in situ) PMID:16033648
- Rnmt: (TS28, knock-in reporter) PMID:24194600
- Dlx2: (TS24, RT-PCR) PMID:17619227; (TS28, immunohistochemistry) PMID:7965042; 7 more
- Dpf2: (TS22, RNA in situ) PMID:14681479
- Nrsn1: (TS28, knock-in reporter) PMID:24194600; (TS28, western) PMID:16527258
- Nr1h4: (TS21, RNA in situ) PMID:15618518; (TS27, RNA in situ) PMID:15618518
- Oprm1: (TS26, immunohistochemistry) PMID:32561725
- Cyp7b1: (TS28, knock-in reporter) PMID:24194600; (TS28, RT-PCR)
- Ago2: (TS21, RNA in situ) PMID:16033648; (TS27, RNA in situ) PMID:16033648
- Bid: (TS28, RT-PCR)
- Fasn (fatty acid synthase): (TS22, RNA in situ) PMID:14681479
- Spp1: (TS28, knock-in reporter) PMID:24194600
- Tada1: (TS28, knock-in reporter) PMID:24194600
- Lhb: (TS28, RT-PCR)
- Cpd: (TS22, RNA in situ) PMID:14681479
- Arnt: (TS23, RNA in situ) PMID:12502753; (TS21, RNA in situ) PMID:12502753; 2 more
- Timp3: (TS28, knock-in reporter) PMID:24194600
- Lypla2: (TS22, RNA in situ) PMID:14681479
- Cox4i1 (cytochrome c oxidase subunit 4I1): (TS28, RT-PCR)
- Adhfe1: (TS22, RNA in situ) PMID:14681479
- Rtn4: (TS27, RNA in situ) PMID:15618518; (TS28, RT-PCR) PMID:22860215; 1 more
- Ebf1: (TS23, RNA in situ) PMID:32561725; (TS20, immunohistochemistry) PMID:32561725; 19 more
- Cdkl4 (cyclin dependent kinase like 4): (TS28, knock-in reporter) PMID:24194600
- Ctsh: (TS28, knock-in reporter) PMID:24194600
- Btrc: (TS23, RNA in situ) PMID:21267068; (TS28, knock-in reporter) PMID:24194600
- Cnppd1: (TS28, knock-in reporter) PMID:24194600
- Ccndbp1: (TS28, RT-PCR)
- Il34: (TS28, RT-PCR) PMID:20504948
- Ciao1: (TS21, RNA in situ) PMID:15618518
- Pmepa1: (TS28, knock-in reporter) PMID:24194600
- Etfb: (TS22, RNA in situ) PMID:14681479
- Htr2b: (TS28, RT-PCR)
- Homer2: (TS22, immunohistochemistry) PMID:32070057; (TS22, RNA in situ) PMID:32070057
- Chrnb4: (TS22, RNA in situ) PMID:17953485; (TS22, RNA in situ) PMID:14681479
- Foxp4: (TS27, RNA in situ) PMID:15618518; (TS24, RT-PCR) PMID:17619227; 1 more
- Asl: (TS22, RNA in situ) PMID:14681479
- Slc22a13 (solute carrier family 22 (organic cation transporter), member 13): (TS22, RNA in situ) PMID:14681479; (TS23, RNA in situ) PMID:21267068
- Degs1: (TS22, RNA in situ) PMID:14681479
- Trip13: (TS22, RNA in situ) PMID:14681479
- Nefm: (TS22, immunohistochemistry) PMID:32561725; (TS23, immunohistochemistry) PMID:32561725; 3 more
- Ids: (TS20, RNA in situ) PMID:20503373; (TS22, RNA in situ) PMID:20503373
- Vegfb: (TS28, RT-PCR)
- Trp53inp2: (TS21, RNA in situ) PMID:17238154
- Mir9-2hg: (TS22, RNA in situ) PMID:14681479
- Fuca1: (TS22, RNA in situ) PMID:14681479
- Cnot6: (TS22, RNA in situ) PMID:14681479
- Cdh10: (TS22, RNA in situ) PMID:14681479
- Dhcr24: (TS22, RNA in situ) PMID:14681479
- Ccnb1: (TS28, RT-PCR)
- Igkc: (TS28, RT-PCR)
- Snx3 (sorting nexin 3): (TS28, knock-in reporter) PMID:24194600
- Dact1: (TS23, RNA in situ) PMID:21267068
- Rasa1: (TS28, knock-in reporter) PMID:24194600
- Atp6v0a1: (TS22, RNA in situ) PMID:14681479
- Uqcrc1: (TS22, RNA in situ) PMID:14681479
- Rin1: (TS28, knock-in reporter) PMID:24194600
- Pprc1: (TS21, RNA in situ) PMID:16033648; (TS27, RNA in situ) PMID:16033648
- Fubp3: (TS22, RNA in situ) PMID:14681479
- Aco2: (TS22, RNA in situ) PMID:14681479
- Slc6a8: (TS22, RNA in situ) PMID:14681479; (TS27, RNA in situ) PMID:16033648
- Myg1 (melanocyte proliferating gene 1): (TS28, RT-PCR) PMID:19014353
- Mycl: (TS27, RNA in situ) PMID:15618518; (TS21, RNA in situ) PMID:15618518
- Laptm5: (TS28, RT-PCR)
- Efs: (TS28, RT-PCR)
- Zfp385a: (TS21, RNA in situ) PMID:15618518
- Hdac10: (TS28, knock-in reporter) PMID:24194600
- Gli2: (TS23, RNA in situ) PMID:11748155
- H1f10: (TS28, knock-in reporter) PMID:24194600
- Pcna: (TS25, immunohistochemistry) PMID:17604699
- Slc45a3: (TS23, RNA in situ) PMID:21267068
- A130014H13Rik: (TS23, RNA in situ) PMID:21267068
- Sfrp4: (TS22, RNA in situ) PMID:14681479; (TS23, RNA in situ) PMID:21267068
- Zfyve21: (TS28, knock-in reporter) PMID:24194600
- Mnt: (TS21, RNA in situ) PMID:15618518
- Nudt21: (TS21, RNA in situ) PMID:16033648; (TS27, RNA in situ) PMID:16033648; 1 more
- Has3: (TS22, RNA in situ) PMID:14681479; (TS28, knock-in reporter) PMID:24194600
- Dvl2 (dishevelled segment polarity protein 2): (TS28, RT-PCR); (TS25, RNA in situ) PMID:16487141; 1 more
- Kcnip1: (TS28, RT-PCR) PMID:16112838
- Abat: (TS22, RNA in situ) PMID:14681479
- Pycr1: (TS22, RNA in situ) PMID:14681479
- Kctd13: (TS28, knock-in reporter) PMID:29088697
- Fus: (TS28, western) PMID:28453628; (TS21, RNA in situ) PMID:16033648; 1 more
- Crnkl1: (TS27, RNA in situ) PMID:16033648; (TS21, RNA in situ) PMID:16033648
- Pgk1: (TS22, RNA in situ) PMID:14681479
- Shroom1: (TS22, RNA in situ) PMID:14681479
- Foxg1: (TS27, RNA in situ) PMID:15618518; (TS21, RNA in situ) PMID:15618518
- Prrx2: (TS22, RNA in situ) PMID:14681479
- Cdk5: (TS28, RT-PCR); (TS26, western) PMID:15471880; 3 more
- Mbp: (TS28, immunohistochemistry) PMID:15813925; (TS28, immunohistochemistry) PMID:27680501; 1 more
- Sparc: (TS28, immunohistochemistry) PMID:18366138
- Gkap1: (TS28, knock-in reporter) PMID:24194600
- Itga3: (TS28, RT-PCR); (TS22, RNA in situ) PMID:14681479
- Adra2a: (TS20, RNA in situ) PMID:31351040
- Ehhadh (enoyl-Coenzyme A, hydratase/3-hydroxyacyl Coenzyme A dehydrogenase): (TS22, RNA in situ) PMID:14681479
- Adamts4: (TS28, knock-in reporter) PMID:24194600
- Atp8a1: (TS28, RNA in situ) PMID:11015572
- Chrm4 (cholinergic receptor, muscarinic 4): (TS26, RNA in situ) PMID:26511239; (TS28, knock-in reporter) PMID:24194600
- Ivd (isovaleryl coenzyme A dehydrogenase): (TS22, RNA in situ) PMID:14681479
- Dnajc28: (TS28, knock-in reporter) PMID:24194600
- Abca1: (TS28, knock-in reporter) PMID:24194600; (TS22, RNA in situ) PMID:14681479
- Bambi: (TS22, RNA in situ) PMID:14681479
- Cmklr2: (TS28, knock-in reporter) PMID:24194600
- Zrsr2-ps1: (TS27, RNA in situ) PMID:16033648; (TS21, RNA in situ) PMID:16033648
- Crtc2: (TS22, RNA in situ) PMID:14681479
- Slc2a12: (TS23, RNA in situ) PMID:21267068; (TS22, RNA in situ) PMID:14681479
- Tomm70a: (TS22, RNA in situ) PMID:14681479
- Sp7: (TS27, RNA in situ) PMID:15618518
- Pde10a: (TS22, RNA in situ) PMID:14681479
- Dkk4: (TS22, RNA in situ) PMID:14681479; (TS23, RNA in situ) PMID:21267068
- Tcf3: (TS21, RNA in situ) PMID:15618518
- Kcnj10: (TS28, knock-in reporter) PMID:24194600
- Erbb2: (TS28, RT-PCR); (TS22, western) PMID:11425901; 2 more
- Prkacb: (TS28, RT-PCR); (TS22, RNA in situ) PMID:14681479
- Pla2g15: (TS22, RNA in situ) PMID:14681479
- E2f2: (TS21, RNA in situ) PMID:15618518
- Grin2b: (TS28, RT-PCR)
- Usp8: (TS20, immunohistochemistry) PMID:20633544
- Pfkl: (TS22, RNA in situ) PMID:14681479
- 1700128F08Rik: (TS27, RNA in situ) PMID:16033648; (TS21, RNA in situ) PMID:16033648
- Azgp1: (TS28, RT-PCR)
- Lgmn: (TS23, RNA in situ) PMID:21267068
- Ap2b1 (adaptor-related protein complex 2, beta 1 subunit): (TS22, RNA in situ) PMID:14681479
- Nek11: (TS28, knock-in reporter) PMID:24194600
- Trim2: (TS21, RNA in situ) PMID:15618518; (TS27, RNA in situ) PMID:15618518
- Esd: (TS22, RNA in situ) PMID:14681479
- Id1: (TS28, RT-PCR)
- Arid3b: (TS27, RNA in situ) PMID:15618518
- Polr1c: (TS22, RNA in situ) PMID:14681479
- Mmp16: (TS28, knock-in reporter) PMID:24194600
- Rhoa: (TS23, RNA in situ) PMID:21267068
- Kcna6: (TS22, RNA in situ) PMID:34321999
- Jak1: (TS28, RT-PCR)
- Plpp3: (TS28, knock-in reporter) PMID:24194600; (TS22, RNA in situ) PMID:14681479
- Map2: (TS21, immunohistochemistry) PMID:11604513; (TS21, immunohistochemistry) PMID:9247261; 6 more
- Slc6a9 (solute carrier family 6 (neurotransmitter transporter, glycine), member 9): (TS28, RT-PCR)
- Pard3: (TS28, knock-in reporter) PMID:24194600
- Ptger3: (TS28, RT-PCR)
- Stau2: (TS27, RNA in situ) PMID:16033648; (TS21, RNA in situ) PMID:16033648
- Flot1: (TS22, RNA in situ) PMID:14681479
- Smc1a: (TS22, RNA in situ) PMID:14681479
- Gmppb: (TS22, RNA in situ) PMID:14681479
- Cpxm1: (TS22, RNA in situ) PMID:14681479
- Cdh6: (TS22, RNA in situ) PMID:14681479
- Epha4: (TS23, immunohistochemistry) PMID:14516691; (TS27, RNA in situ) PMID:18755772; 13 more
- Dazap1: (TS22, RNA in situ) PMID:14681479; (TS21, RNA in situ) PMID:16033648
- Coro1c: (TS27, immunohistochemistry) PMID:15813925; (TS27, western) PMID:15813925; 2 more
- Sf3b6: (TS21, RNA in situ) PMID:16033648
- Pole4: (TS22, RNA in situ) PMID:14681479
- Mast3: (TS28, knock-in reporter) PMID:24194600
- Ppfia2: (TS28, western) PMID:21618221; (TS28, immunohistochemistry) PMID:21618221
- Ngf: (TS28, RT-PCR)
- Tmprss2: (TS28, RT-PCR) PMID:20152175
- Map3k7: (TS28, knock-in reporter) PMID:24194600
- Ints10: (TS28, knock-in reporter) PMID:24194600
- Pnpo: (TS22, RNA in situ) PMID:14681479
- Itga4: (TS22, RNA in situ) PMID:14681479; (TS28, RT-PCR)
- Hnrnpa1: (TS21, RNA in situ) PMID:16033648; (TS27, RNA in situ) PMID:16033648
- Trim28: (TS27, RNA in situ) PMID:15618518; (TS21, RNA in situ) PMID:15618518
- Mtcl3: (TS22, RNA in situ) PMID:14681479
- Egfr: (TS23, immunohistochemistry) PMID:39392208
- Zfp524: (TS21, RNA in situ) PMID:15618518
- Sult2b1: (TS22, RNA in situ) PMID:14681479
- Sox14: (TS27, RNA in situ) PMID:15618518; (TS21, RNA in situ) PMID:15618518
- Adarb2: (TS21, RNA in situ) PMID:16033648; (TS27, RNA in situ) PMID:16033648; 1 more
- Mapre1: (TS28, RT-PCR)
- Rdh13: (TS22, RNA in situ) PMID:14681479
- Rtn4ip1: (TS28, knock-in reporter) PMID:24194600
- Tead2: (TS27, RNA in situ) PMID:15618518; (TS21, RNA in situ) PMID:15618518
- Enox2: (TS21, RNA in situ) PMID:16033648
- Bcar1: (TS28, RT-PCR)
- Sh3gl1: (TS28, RNA in situ) PMID:10816441
- Mlxipl: (TS21, RNA in situ) PMID:15618518
- Pip4k2a: (TS22, RNA in situ) PMID:14681479
- Pphln1: (TS28, knock-in reporter) PMID:19621438
- Hsd17b4: (TS22, RNA in situ) PMID:14681479
- Cer1: (TS22, RNA in situ) PMID:17953485; (TS22, RNA in situ) PMID:14681479
- Zcchc17: (TS21, RNA in situ) PMID:16033648; (TS27, RNA in situ) PMID:16033648
- Ephb3: (TS23, RNA in situ) PMID:32561725
- Inpp5j: (TS22, RNA in situ) PMID:14681479
- Uhrf1: (TS27, RNA in situ) PMID:15618518; (TS21, RNA in situ) PMID:15618518
- Zfp788: (TS22, RNA in situ) PMID:14681479
- Tnfsf13: (TS27, RT-PCR) PMID:28911883; (TS28, RT-PCR) PMID:28911883; 3 more
- Ephb2: (TS22, RNA in situ) PMID:14681479
- Inpp4b (inositol polyphosphate-4-phosphatase, type II): (TS22, RNA in situ) PMID:14681479
- Msi2: (TS28, immunohistochemistry) PMID:11588182; (TS27, RNA in situ) PMID:16033648; 1 more
- Pmm1: (TS22, RNA in situ) PMID:14681479
- Zfp961: (TS28, knock-in reporter) PMID:24194600
- Mir129-2: (TS28, RT-PCR) PMID:23390134
- Pax4: (TS21, RNA in situ) PMID:15618518
- Tfdp1: (TS27, RNA in situ) PMID:15618518; (TS21, RNA in situ) PMID:15618518
- Bag1: (TS28, RT-PCR)
- Zfp821: (TS21, RNA in situ) PMID:15618518
- Il10rb: (TS22, RNA in situ) PMID:14681479
- Rnf4: (TS21, RNA in situ) PMID:15618518; (TS27, RNA in situ) PMID:15618518
- Pafah1b3: (TS28, RNA in situ) PMID:22522921; (TS28, RT-PCR)
- Htr1a: (TS28, RT-PCR); (TS27, RNA in situ) PMID:16824687; 1 more
- Vipr2: (TS22, RNA in situ) PMID:14681479
- Gbp2: (TS22, RNA in situ) PMID:14681479
- Ntrk3: (TS22, RNA in situ) PMID:14681479; (TS25, RNA in situ) PMID:8223273; 3 more
- Zfp354a: (TS28, RT-PCR)
- Smurf1: (TS28, knock-in reporter) PMID:24194600
- Pfkp: (TS22, RNA in situ) PMID:14681479
- Zfp862-ps: (TS27, RNA in situ) PMID:15618518
- Rundc3a: (TS28, knock-in reporter) PMID:24194600
- Akt1: (TS28, RT-PCR)
- Ncoa3: (TS27, RNA in situ) PMID:16033648; (TS21, RNA in situ) PMID:16033648
- Nwd1: (TS28, western) PMID:30004576
- Unc5c: (TS24, RNA in situ) PMID:23457482
- Nkd1: (TS23, RNA in situ) PMID:21267068
- B3galt2: (TS22, RNA in situ) PMID:14681479
- Tgfa: (TS22, RNA in situ) PMID:34321999; (TS22, RNA in situ) PMID:32561725; 2 more
- Acsm2: (TS28, knock-in reporter) PMID:24194600
- Acp1: (TS22, RNA in situ) PMID:14681479
- Flywch1: (TS28, knock-in reporter) PMID:24194600
- Cebpz: (TS28, RT-PCR)
- Nos1: (TS22, immunohistochemistry) PMID:24155296; (TS26, immunohistochemistry) PMID:23684982; 5 more
- Pdha2: (TS22, RNA in situ) PMID:14681479
- Tardbp: (TS27, RNA in situ) PMID:16033648; (TS21, RNA in situ) PMID:16033648
- Kcnb1: (TS28, knock-in reporter) PMID:24194600
- Kdr: (TS28, RT-PCR)
- Usp3: (TS28, knock-in reporter) PMID:24194600
- Sf3a1: (TS21, RNA in situ) PMID:16033648
- Nkx2-5: (TS23, RNA in situ) PMID:21267068
- Pla2g2c: (TS28, RT-PCR)
- Plod1: (TS22, RNA in situ) PMID:14681479
- Prkd1: (TS22, RNA in situ) PMID:16377259; (TS28, RT-PCR)
- Ube2b: (TS28, knock-in reporter) PMID:24194600
- Cacna1b: (TS28, knock-in reporter) PMID:24194600
- Jup: (TS28, RT-PCR); (TS28, knock-in reporter) PMID:24194600
- Rxra: (TS21, RNA in situ) PMID:15618518
- Nudc: (TS22, RNA in situ) PMID:14681479
- Rps6ka2: (TS22, RNA in situ) PMID:14681479
- Rufy2: (TS27, RNA in situ) PMID:16033648; (TS21, RNA in situ) PMID:16033648
- Pabpc6: (TS27, RNA in situ) PMID:16033648; (TS21, RNA in situ) PMID:16033648
- Ptcd2: (TS27, RNA in situ) PMID:16033648; (TS21, RNA in situ) PMID:16033648
- Pde5a: (TS22, RNA in situ) PMID:14681479
- Hexb: (TS28, knock-in reporter) PMID:24194600; (TS22, RNA in situ) PMID:14681479
- Tfip11: (TS27, RNA in situ) PMID:16033648; (TS21, RNA in situ) PMID:16033648
- Slk: (TS28, immunohistochemistry) PMID:12480135; (TS28, western) PMID:12480135
- Otx1: (TS22, RNA in situ) PMID:14681479; (TS22, RNA in situ) PMID:17953485
- Igh-V7183: (TS28, RT-PCR)
- Dlx5: (TS26, RNA in situ) PMID:10433912; (TS22, RNA in situ) PMID:14681479; 2 more
- Lhx3: (TS22, RNA in situ) PMID:14681479
- Efnb2: (TS27, RNA in situ) PMID:18755772; (TS22, RNA in situ) PMID:18755772; 2 more
- Wdr83: (TS27, immunohistochemistry) PMID:41381792
- Bco1: (TS22, RNA in situ) PMID:14681479
- Klhl3: (TS28, knock-in reporter) PMID:24194600
- Pde4a: (TS22, RNA in situ) PMID:14681479
- Xpo1: (TS22, RNA in situ) PMID:14681479
- Nefl: (TS28, RT-PCR); (TS23, RNA in situ) PMID:21267068
- Sv2c (synaptic vesicle glycoprotein 2c): (TS28, immunohistochemistry) PMID:23937191; (TS28, western) PMID:23937191
- Gnpat: (TS22, RNA in situ) PMID:14681479
- Rxrg: (TS27, RNA in situ) PMID:15618518; (TS21, RNA in situ) PMID:15618518; 4 more
- Slit1 (slit guidance ligand 1): (TS28, knock-in reporter) PMID:24194600; (TS23, RNA in situ) PMID:19030180; 1 more
- Tafa1: (TS28, knock-in reporter) PMID:24194600
- Drd1: (TS25, RNA in situ) PMID:10998124; (TS27, RNA in situ) PMID:10998124; 10 more
- Acaca: (TS22, RNA in situ) PMID:14681479
- Chdh: (TS22, RNA in situ) PMID:14681479
- Nfe2l2: (TS22, RNA in situ) PMID:14681479
- Cd81: (TS22, RNA in situ) PMID:14681479
- Tnni1: (TS28, knock-in reporter) PMID:24194600
- Sin3b: (TS21, RNA in situ) PMID:15618518
- Slc22a17: (TS22, RNA in situ) PMID:14681479
- Kif3a: (TS28, western) PMID:9115736
- Enoph1: (TS22, RNA in situ) PMID:14681479
- Rbm5: (TS27, RNA in situ) PMID:16033648; (TS21, RNA in situ) PMID:16033648
- Scrt1: (TS27, RNA in situ) PMID:16773660; (TS28, RNA in situ) PMID:16773660
- Tdrd7: (TS21, RNA in situ) PMID:16033648; (TS27, RNA in situ) PMID:16033648
- Cbfb: (TS22, RNA in situ) PMID:14681479; (TS28, RT-PCR) PMID:19121369
- Vangl2: (TS25, RNA in situ) PMID:16487141; (TS28, RNA in situ) PMID:16487141
- Mcm5: (TS22, RNA in situ) PMID:14681479
- Dhx9: (TS21, RNA in situ) PMID:16033648; (TS27, RNA in situ) PMID:16033648
- Usp22: (TS28, knock-in reporter) PMID:24194600
- Stx16: (TS28, knock-in reporter) PMID:24194600
- Kcnj5: (TS28, RT-PCR)
- Btg2: (TS28, knock-in reporter) PMID:24194600
- Slc6a3: (TS22, immunohistochemistry) PMID:10998124; (TS27, immunohistochemistry) PMID:10998124; 9 more
- Rcc2: (TS28, knock-in reporter) PMID:24194600
- Clu: (TS22, RNA in situ) PMID:14681479
- E2f1: (TS21, RNA in situ) PMID:15618518
- Pld1: (TS22, RNA in situ) PMID:14681479
- Smpd2: (TS22, RNA in situ) PMID:14681479
- Ppp1r26: (TS28, knock-in reporter) PMID:24194600
- Dapk1 (death associated protein kinase 1): (TS28, knock-in reporter) PMID:24194600
- Trim62: (TS21, RNA in situ) PMID:15618518
- Mob2: (TS28, knock-in reporter) PMID:24194600
- Gmpr2: (TS22, RNA in situ) PMID:14681479
- Brpf1: (TS27, RNA in situ) PMID:15618518; (TS21, RNA in situ) PMID:15618518
- Adk: (TS22, RNA in situ) PMID:14681479; (TS28, RT-PCR)
- Bmi1: (TS22, RNA in situ) PMID:14681479
- Rfx3: (TS21, RNA in situ) PMID:15618518; (TS27, RNA in situ) PMID:15618518
- Cdk14: (TS22, RNA in situ) PMID:14681479; (TS22, RNA in situ) PMID:9547506
- Ube2m: (TS28, knock-in reporter) PMID:24194600
- Wwox (WW domain-containing oxidoreductase): (TS28, immunohistochemistry) PMID:15026124; (TS27, immunohistochemistry) PMID:15026124; 5 more
- Ndufa13: (TS22, RNA in situ) PMID:14681479
- Sirt2 (sirtuin 2): (TS28, western) PMID:21791548
- Prmt2: (TS27, RNA in situ) PMID:16033648; (TS22, RNA in situ) PMID:14681479
- Sgo1: (TS22, RNA in situ) PMID:14681479
- Chrm3: (TS22, RNA in situ) PMID:14681479
- Fastkd2: (TS28, knock-in reporter) PMID:24194600
- Grin3a: (TS28, knock-in reporter) PMID:24194600
- Wnt6 (WNT family member 6): (TS22, RNA in situ) PMID:14681479; (TS23, RNA in situ) PMID:21267068
- Tmco6: (TS28, knock-in reporter) PMID:24194600
- Nme1: (TS27, RNA in situ) PMID:17033939; (TS22, RNA in situ) PMID:14681479; 1 more
- Rsph1: (TS28, knock-in reporter) PMID:24194600
- Bmal1: (TS27, RNA in situ) PMID:15618518
- Lsm4: (TS21, RNA in situ) PMID:16033648
- Igf1: (TS22, RNA in situ) PMID:14681479
- Tenm2: (TS27, RNA in situ) PMID:28558017; (TS27, RNA in situ) PMID:16919471; 4 more
- Map2k2: (TS22, RNA in situ) PMID:14681479
- Ptpro: (TS23, RNA in situ) PMID:21267068
- Ptch2: (TS28, knock-in reporter) PMID:24194600
- Rrp8: (TS28, knock-in reporter) PMID:24194600
- Tacr3: (TS28, RT-PCR)
- Igsf11: (TS28, knock-in reporter) PMID:24194600
- Ywhaz: (TS28, RT-PCR)
- Slc13a2: (TS22, RNA in situ) PMID:14681479
- Abca3: (TS28, knock-in reporter) PMID:24194600
- Primpol (primase and polymerase (DNA-directed)): (TS28, knock-in reporter) PMID:24194600
- Zbtb5: (TS28, knock-in reporter) PMID:24194600
- Tubb4a: (TS28, RT-PCR); (TS28, knock-in reporter) PMID:24194600; 1 more
- Rnase1: (TS28, RT-PCR)
- Caln1: (TS28, RNA in situ) PMID:11286509
- Dse: (TS28, knock-in reporter) PMID:24194600
- Dhx29: (TS28, knock-in reporter) PMID:24194600
- Sirt3: (TS28, knock-in reporter) PMID:24194600
- Srrm3: (TS28, RT-PCR) PMID:30995482
- Irf9: (TS28, RT-PCR)
- Dhfr: (TS22, RNA in situ) PMID:14681479
- Arfgap2: (TS21, RNA in situ) PMID:15618518
- Rad54b (RAD54 homolog B (S. cerevisiae)): (TS22, RNA in situ) PMID:14681479
- Inppl1: (TS22, RNA in situ) PMID:14681479
- Tlr7: (TS28, immunohistochemistry) PMID:22666391
- Nyap1 (neuronal tyrosine-phosphorylated phosphoinositide 3-kinase adaptor 1): (TS23, RNA in situ) PMID:21267068
- Adgrb2: (TS28, knock-in reporter) PMID:24194600
- Aatf: (TS22, RNA in situ) PMID:14681479
- Tgm2: (TS26, RT-PCR) PMID:15857675; (TS28, RT-PCR) PMID:15857675
- U2af2: (TS27, RNA in situ) PMID:16033648; (TS21, RNA in situ) PMID:16033648
- Stau1 (staufen double-stranded RNA binding protein 1): (TS21, RNA in situ) PMID:16033648; (TS27, RNA in situ) PMID:16033648
- Hsd3b9: (TS22, RNA in situ) PMID:14681479
- Otud4: (TS28, knock-in reporter) PMID:24194600
- Dtd1 (D-tyrosyl-tRNA deacylase 1): (TS22, RNA in situ) PMID:14681479
- Rnf121: (TS28, knock-in reporter) PMID:24194600
- Nrxn3: (TS23, RNA in situ) PMID:7722633
- 4930563E22Rik: (TS28, knock-in reporter) PMID:24194600
- Tox4: (TS28, knock-in reporter) PMID:24194600
- Rap2b: (TS28, knock-in reporter) PMID:24194600
- Ptcd3: (TS28, knock-in reporter) PMID:24194600
- Podxl: (TS22, RNA in situ) PMID:14681479; (TS28, RNA in situ) PMID:15661640
- Pcdh9: (TS28, knock-in reporter) PMID:24194600; (TS22, RNA in situ) PMID:14681479
- Ywhaq: (TS28, RT-PCR)
- Tomm6: (TS21, RNA in situ) PMID:15618518; (TS28, knock-in reporter) PMID:24194600
- Ube3c: (TS22, RNA in situ) PMID:14681479
- Stard10: (TS28, knock-in reporter) PMID:24194600
- Tent4a: (TS28, knock-in reporter) PMID:24194600
- Synj1: (TS22, RNA in situ) PMID:14681479
- Emg1: (TS28, knock-in reporter) PMID:24194600
- Ric8a: (TS28, knock-in reporter) PMID:24194600
- Nisch: (TS28, knock-in reporter) PMID:24194600
- Boc: (TS28, knock-in reporter) PMID:24194600
- Dlx6: (TS22, RNA in situ) PMID:14681479; (TS21, RNA in situ) PMID:15618518
- Zfpl1: (TS28, knock-in reporter) PMID:24194600
- Chac1: (TS28, western) PMID:22445366
- Glra2: (TS28, knock-in reporter) PMID:24194600
- Kbtbd3: (TS27, RNA in situ) PMID:15618518
- Med1: (TS28, RNA in situ) PMID:12270043
- Apoe: (TS28, RT-PCR)
- Map2k1 (mitogen-activated protein kinase kinase 1): (TS22, RNA in situ) PMID:14681479
- Tuba8: (TS28, RT-PCR) PMID:20466094
- Eva1c: (TS22, RNA in situ) PMID:14681479
- Polr2a: (TS22, RNA in situ) PMID:14681479
- Ppp1r35: (TS28, knock-in reporter) PMID:24194600
- Foxj1: (TS27, RNA in situ) PMID:15618518; (TS21, RNA in situ) PMID:15618518
- Rere: (TS27, RNA in situ) PMID:15618518; (TS21, RNA in situ) PMID:15618518
- Chd4: (TS28, knock-in reporter) PMID:24194600
- Ufd1: (TS28, immunohistochemistry) PMID:14614146
- Fgf14: (TS22, RNA in situ) PMID:17953485; (TS22, RNA in situ) PMID:14681479; 1 more
- Celf4: (TS21, RNA in situ) PMID:16033648; (TS27, RNA in situ) PMID:16033648
- Lypd1: (TS23, RNA in situ) PMID:21267068
- Htt: (TS28, western) PMID:41424860
- Hars1: (TS28, RT-PCR); (TS22, RNA in situ) PMID:14681479
- Marf1: (TS21, RNA in situ) PMID:16033648
- Kifc3: (TS28, knock-in reporter) PMID:24194600
- Ilf3: (TS27, RNA in situ) PMID:16033648; (TS21, RNA in situ) PMID:16033648
- Stag2: (TS22, RNA in situ) PMID:14681479
- Inhbb: (TS28, knock-in reporter) PMID:24194600
- Slc27a1: (TS22, RNA in situ) PMID:14681479
- Hpgds: (TS22, RNA in situ) PMID:14681479
- Ctso: (TS28, knock-in reporter) PMID:24194600
- Phf6: (TS23, RNA in situ) PMID:17698420
- Pabpc4: (TS21, RNA in situ) PMID:16033648; (TS27, RNA in situ) PMID:16033648
- Nfkbie: (TS27, RNA in situ) PMID:15618518
- Npy: (TS26, immunohistochemistry) PMID:12379852; (TS28, RNA in situ) PMID:15226823; 1 more
- Skp1 (S-phase kinase-associated protein 1): (TS27, RNA in situ) PMID:15618518
- Pabpn1: (TS27, RNA in situ) PMID:16033648; (TS21, RNA in situ) PMID:16033648
- Dnajc14: (TS28, knock-in reporter) PMID:24194600
- Npepps: (TS22, RNA in situ) PMID:14681479
- Zfp609: (TS28, knock-in reporter) PMID:24194600
- Tmem131l: (TS22, RNA in situ) PMID:14681479; (TS22, RNA in situ) PMID:17953485
- Eno2: (TS28, RT-PCR); (TS22, RNA in situ) PMID:14681479
- Prkcsh: (TS28, knock-in reporter) PMID:24194600
- Scn10a: (TS23, RNA in situ) PMID:21267068
- Kpna2: (TS22, RNA in situ) PMID:14681479; (TS28, RT-PCR)
- Nkx2-4: (TS22, RNA in situ) PMID:14681479
- Rbm38: (TS21, RNA in situ) PMID:16033648
- Ube2h: (TS28, RT-PCR)
- Efna1: (TS22, RNA in situ) PMID:14681479
- Tsg101: (TS28, RT-PCR)
- Hey1 (hairy/enhancer-of-split related with YRPW motif 1): (TS27, RNA in situ) PMID:15618518
- Lpar1: (TS28, knock-in reporter) PMID:24194600; (TS28, RT-PCR)
- Ido2: (TS28, RT-PCR) PMID:23786539
- Srd5a3 (steroid 5 alpha-reductase 3): (TS28, knock-in reporter) PMID:24194600
- Cs: (TS22, RNA in situ) PMID:14681479
- Zfp871: (TS28, knock-in reporter) PMID:24194600
- Sowaha: (TS23, RNA in situ) PMID:21267068
- Smarca5: (TS21, RNA in situ) PMID:15618518; (TS22, RNA in situ) PMID:14681479
- Tmeff1: (TS22, RNA in situ) PMID:14681479
- Arf3: (TS22, RNA in situ) PMID:14681479; (TS28, immunohistochemistry) PMID:38227057; 1 more
- Hmx3: (TS21, RNA in situ) PMID:15618518
- Isca1: (TS28, knock-in reporter) PMID:24194600
- Auts2: (TS22, RNA in situ) PMID:14681479
- Rapgef1: (TS28, knock-in reporter) PMID:24194600
- Rpp14: (TS22, RNA in situ) PMID:14681479
- Gpr65: (TS28, RT-PCR)
- Arnt2: (TS27, RNA in situ) PMID:12502753; (TS27, RNA in situ) PMID:15618518; 3 more
- Lancl1: (TS22, RNA in situ) PMID:14681479
- Atf3: (TS28, RT-PCR)
- Wnt9b: (TS23, RNA in situ) PMID:21267068; (TS22, RNA in situ) PMID:14681479
- Srebf1: (TS22, RNA in situ) PMID:14681479; (TS27, RNA in situ) PMID:15618518; 1 more
- Camk4: (TS28, RT-PCR)
- Ckmt1: (TS22, RNA in situ) PMID:14681479
- Syt2: (TS22, RNA in situ) PMID:14681479
- Gpr6: (TS23, RNA in situ) PMID:32561725
- Mapk3: (TS28, RT-PCR); (TS27, western) PMID:27480591; 1 more
- Peg3 (paternally expressed 3): (TS21, RNA in situ) PMID:15618518
- Notch1: (TS28, RT-PCR); (TS28, knock-in reporter) PMID:24194600
- Wfs1: (TS23, RNA in situ) PMID:24694561; (TS26, RNA in situ) PMID:24694561; 3 more
- Bst1: (TS28, RT-PCR) PMID:28340569
- Ift74: (TS28, knock-in reporter) PMID:24194600
- Ccl2: (TS23, RNA in situ) PMID:21267068
- Ezr: (TS28, RNA in situ) PMID:15465499; (TS28, RT-PCR); 1 more
- Dnajc2: (TS28, RT-PCR)
- Ncam2: (TS22, RNA in situ) PMID:14681479
- Rbms1: (TS21, RNA in situ) PMID:16033648; (TS28, knock-in reporter) PMID:24194600
- Sbk1: (TS22, RNA in situ) PMID:14681479
- Map3k14: (TS22, RNA in situ) PMID:14681479
- 9130024F11Rik: (TS22, RNA in situ) PMID:14681479; (TS22, RNA in situ) PMID:17953485
- Dmrta2: (TS22, RNA in situ) PMID:14681479
- Nhlh2: (TS27, RNA in situ) PMID:15618518
- Kcnip4: (TS28, RT-PCR) PMID:16112838
- Npy2r: (TS28, RNA in situ) PMID:9722158
- Furin: (TS28, knock-in reporter) PMID:24194600
- Gfod1: (TS28, knock-in reporter) PMID:24194600
- Brwd1 (bromodomain and WD repeat domain containing 1): (TS21, RNA in situ) PMID:16033648; (TS22, RNA in situ) PMID:14681479
- Rexo2 (RNA exonuclease 2): (TS28, knock-in reporter) PMID:24194600
- Bola1: (TS28, knock-in reporter) PMID:24194600
- Jund: (TS28, RT-PCR); (TS22, RNA in situ) PMID:14681479
- Prkcd: (TS28, RT-PCR)
- Pla2g4e: (TS22, RNA in situ) PMID:14681479
- Ltbr: (TS28, RT-PCR)
- Pde4dip: (TS22, RNA in situ) PMID:14681479
- Sars1: (TS28, knock-in reporter) PMID:24194600
- Snai2: (TS27, RNA in situ) PMID:15618518
- Prkar1b: (TS22, RNA in situ) PMID:14681479; (TS28, RT-PCR)
- Sema7a: (TS22, RNA in situ) PMID:14681479
- Lsamp: (TS22, RNA in situ) PMID:14681479; (TS28, knock-in reporter) PMID:24633737
- Tubb5: (TS28, RT-PCR)
- Sgo2a: (TS22, RNA in situ) PMID:14681479
- Sox4: (TS27, RNA in situ) PMID:15618518; (TS22, RNA in situ) PMID:14681479; 2 more
- Abcb1a: (TS28, RT-PCR)
- Jun: (TS28, RT-PCR); (TS22, RNA in situ) PMID:14681479
- Mogs: (TS28, knock-in reporter) PMID:24194600
- Nrgn: (TS26, RNA in situ) PMID:34248495
- Fubp1: (TS21, RNA in situ) PMID:16033648; (TS27, RNA in situ) PMID:16033648
- Kcnj12: (TS28, RT-PCR)
- Ubr4: (TS22, RNA in situ) PMID:14681479
- Porcn: (TS23, RNA in situ) PMID:21267068
- Apc2: (TS23, RNA in situ) PMID:21267068
- Gna13: (TS28, knock-in reporter) PMID:24194600
- Sfrp1: (TS23, RNA in situ) PMID:21267068; (TS22, RNA in situ) PMID:14681479
- Plxnb1: (TS22, RNA in situ) PMID:14681479; (TS22, RNA in situ) PMID:15661641
- Spag5: (TS22, RNA in situ) PMID:14681479
- Apbb1: (TS22, RNA in situ) PMID:14681479
- Chtf18: (TS28, knock-in reporter) PMID:24194600
- Dad1: (TS28, RT-PCR)
- Esrrg: (TS21, RNA in situ) PMID:15618518
- Ndufs2 (NADH:ubiquinone oxidoreductase core subunit S2): (TS22, RNA in situ) PMID:14681479; (TS28, western) PMID:31704785
- Kcnj3: (TS28, RT-PCR)
- Nucleolin: (TS27, RNA in situ) PMID:16033648; (TS21, RNA in situ) PMID:16033648
- Tnni3: (TS22, RNA in situ) PMID:14681479
